Gene set: Papiine alphaherpesvirus 2 envelope glycoprotein E (gene: US8)
Species: Homo sapiens
Database: Enrichr library Virus-Host PPI P-HIPSTer 2020
Set type: human proteins that interact, or are predicted to interact, with a virus or viral protein
Resource: http://phipster.org/

Genes (38):
- ARHGEF4 (Rho guanine nucleotide exchange factor 4)
- CDK2 (cyclin dependent kinase 2)
- HLA-DRA (major histocompatibility complex, class II, DR alpha)
- YWHAG (tyrosine 3-monooxygenase/tryptophan 5-monooxygenase activation protein gamma)
- KIR3DS1 (killer cell immunoglobulin like receptor, three Ig domains and short cytoplasmic tail 1)
- YWHAH (tyrosine 3-monooxygenase/tryptophan 5-monooxygenase activation protein eta)
- HSP90AA1 (heat shock protein 90 alpha family class A member 1)
- SFN (stratifin)
- TAPBP (TAP binding protein)
- SRC (SRC proto-oncogene, non-receptor tyrosine kinase)
- A8MT79
- YWHAQ (tyrosine 3-monooxygenase/tryptophan 5-monooxygenase activation protein theta)
- HLA-DMA (major histocompatibility complex, class II, DM alpha)
- MSN (moesin)
- ESR1 (estrogen receptor 1)
- YWHAE (tyrosine 3-monooxygenase/tryptophan 5-monooxygenase activation protein epsilon)
- GRB2 (growth factor receptor bound protein 2)
- YWHAB (tyrosine 3-monooxygenase/tryptophan 5-monooxygenase activation protein beta)
- HLA-DRB1 (major histocompatibility complex, class II, DR beta 1)
- VCAM1 (vascular cell adhesion molecule 1)
- LILRB1 (leukocyte immunoglobulin like receptor B1)
- AP2A1 (adaptor related protein complex 2 subunit alpha 1)
- BAG3 (BAG cochaperone 3)
- LILRB2 (leukocyte immunoglobulin like receptor B2)
- YWHAZ (tyrosine 3-monooxygenase/tryptophan 5-monooxygenase activation protein zeta)
- ATM (ATM serine/threonine kinase)
- HSP90AB1 (heat shock protein 90 alpha family class B member 1)
- ITGA4 (integrin subunit alpha 4)
- TTN (titin)
- GSK3B (glycogen synthase kinase 3 beta)
- FN1 (fibronectin 1)
- CSNK2A1 (casein kinase 2 alpha 1)
- HSPA5 (heat shock protein family A (Hsp70) member 5)
- STAT1 (signal transducer and activator of transcription 1)
- STAT3 (signal transducer and activator of transcription 3)
- B2M (beta-2-microglobulin)
- CD8A (CD8 subunit alpha)
- EGFR (epidermal growth factor receptor)
